# decreased mature mitochondrial tRNA level

Organism: Schizosaccharomyces pombe
Source: PomBase single-locus phenotype annotations

A cell phenotype observed in the vegetative growth phase of the life cycle in which the amount of mature mitochondrial transfer RNA (tRNA) measured in a cell is lower than normal. Total tRNA or a specific tRNA may be affected.

Genes whose perturbation gives this phenotype (1):
- trz2 (3'-tRNA-processing endonuclease Trz2): trz2-1 (amino_acid_mutation, Not assayed or wild type, transcript expression level) PMID:29954949; trz2-1 (amino_acid_mutation, Not assayed or wild type, gel electrophoresis) PMID:23928301

Identifier: FYPO:0002584
Synonyms: decreased mature mitochondrial transfer RNA level; decreased mature mitochondrial tRNA level during vegetative growth; decreased mature mitochondrial tRNA transcript level; reduced mitochondrial tRNA level
Parent terms: is a decreased mature tRNA level during vegetative growth; is a decreased mitochondrial RNA level
Child terms with annotated genes: mature mitochondrial tRNA absent from cell (1)
